Experiment (factor, PMID, method, cell type, species): HOXC9 25013753 CHIPSEQ NEUROBLASTOMABE2C HUMAN
Species: Homo sapiens
Database: ChEA3, literature ChIP-seq library
Content: genes bound by the factor in one published ChIP-seq study

Putative targets (1853):
AAMP, AARS1, AARS2, AASDH, ABCA11P, ABCA15P, ABCB6, ABCC5, ABCD4, ABHD13, ABHD16A, ABHD2, ABLIM1, ABRAXAS2, ABT1, ACAD10, ACAD9, ACBD3, ACBD5, ACBD6, ACOT2, ACOT8, ACOX3, ACSL3, ACTB,
ACTL6A, ACTL6B, ACTN1, ACTR2, ACTR6, ACTR8, ACYP1, ADAMTS17, ADAMTS4, ADAMTS5, ADAR, ADAT2, ADCK1, ADGRE5, ADPRS, ADRB2, ADSL, AFG2A, AFG2B, AGA, AGER, AGFG2, AGPAT4, AHCY, AKAP8L,
AKIRIN1, AKR1E2, ALDH7A1, ALG1, ALG10, ALG2, ALG3, ALKBH2, ALKBH6, ALKBH8, ALS2, AMBRA1, AMN1, ANAPC13, ANAPC2, ANAPC5, ANGEL2, ANGPT2, ANKMY2, ANKRD13C-DT, ANLN, AP1G1, AP2S1, AP3M2, AP5Z1,
APBA3, APBB3, APH1A, APLP2, APOBEC3C, APOL2, AQP1, AQP10, AQR, ARGLU1, ARHGAP18, ARID5B, ARL1, ARL13B, ARL15, ARL2, ARL2BP, ARL6, ARL6IP5, ARMC8, ARMCX1, ARPC1A, ARPC3, ARPC5L, ARPP19,
ARV1, ASB16, ASB6, ASB8, ASNSD1, ATAD3A, ATCAY, ATF6, ATF6B, ATF7IP, ATG14, ATG16L1, ATG4B, ATG5, ATG9A, ATIC, ATN1, ATP2A2, ATP5F1D, ATP5F1E, ATP5IF1, ATP5MC3, ATP5ME, ATP5MF, ATP6V0D1,
ATP6V1D, ATP6V1E1, ATP6V1G1, ATR, AVPI1, B2M, B4GALNT1, BACH2, BAK1, BAZ2B, BBS12, BBX, BCAS3, BCAT2, BCDIN3D, BCL10, BCL2L13, BCL2L2, BCL7A, BCL9, BCLAF1, BCO2, BCS1L, BDP1, BECN1,
BET1, BFAR, BIRC6, BIVM, BLOC1S1, BLOC1S5, BNIP1, BOD1L1, BOLA1, BRD3, BRD3OS, BRMS1, BTF3, BTN3A1, BUB1B, BUB3, BUD31, CAB39L, CADPS, CALCRL, CALU, CANT1, CARD9, CARS2, CAT,
CATSPERD, CATSPERG, CBFA2T2, CBLL1, CBX1, CBX5, CCAR2, CCDC117, CCDC121, CCDC126, CCDC150, CCDC157, CCDC159, CCDC191, CCDC28A, CCDC39, CCDC47, CCDC61, CCDC80, CCDC86, CCDC88A, CCDC89, CCDC9, CCDC90B, CCNC,
CCND1, CCNG1, CCNG2, CCNL1, CCP110, CCT5, CCT6A2P, CCT6B, CD46, CDC123, CDC14A, CDC16, CDC20B, CDC23, CDC27, CDC37, CDC73, CDK15, CDK17, CDK4, CDK5RAP1, CDK7, CDKAL1, CDKN2A, CDON,
CDR2L, CEBPZ, CELF3, CELSR3, CENPA, CENPH, CENPP, CEP126, CEP135, CEP164, CEP295, CEP43, CEP68, CEP89, CFAP251, CFAP57, CFAP65, CFL1, CHCHD2, CHCHD5, CHD1L, CHD4, CHD6, CHERP, CHGB,
CHN1, CHRNB2, CHSY1, CHUK, CHURC1, CIAO2A, CIAO3, CIMAP1C, CINP, CIPC, CIRBP, CLASP2, CLCC1, CLDN12, CLDND1, CLEC16A, CLN3, CLNS1A, CLPP, CLSPN, CLSTN3, CLTC, CNIH1, CNIH4, CNOT4,
CNST, COASY, COG7, COIL, COLEC11, COMMD2, COMMD3, COMMD4, COMMD9, COPS3, COPS7B, COQ10B, COQ4, CORO2A, COX5B, COX6B1, COX6C, COX7B, COX7C, CPEB1, CPEB2, CPEB3, CPEB4, CPLX2, CREBZF,
CRIPT, CS, CSAD, CSDC2, CSDE1, CSE1L, CSGALNACT2, CSKMT, CSNK1G1, CSNK1G3, CSNK2B, CSTF3, CTDSP2, CTH, CTTNBP2NL, CTU1, CUEDC2, CUL7, CUL9, CUTA, CUTC, CWC25, CWF19L1, CWF19L2, CYB561D1,
CYB5D2, CYP3A5, DAGLB, DAXX, DAZAP2, DBF4B, DBI, DBT, DCAF16, DCAF4, DCAF5, DCLRE1C, DCP1B, DCP2, DCTN3, DCTN6, DCXR, DDOST, DDX1, DDX21, DDX39B, DDX46, DDX47, DDX51, DEF8,
DENR, DGCR6L, DGUOK, DHODH, DHPS, DHRS7B, DHX34, DHX36, DHX38, DHX8, DIS3L2, DISP1, DLD, DLGAP5, DLL1, DLST, DMAP1, DMTF1, DNAAF10, DNAH6, DNAJB12, DNAJC11, DNAJC12, DNAJC17, DNAJC19,
DNAJC2, DNAJC27, DNAJC30, DNAJC6, DNAJC7, DNAJC9, DNM1L, DNTTIP2, DOP1A, DPAGT1, DPF3, DPH1, DPH2, DPH3, DPH5, DPM3, DPP6, DPP8, DPY19L2, DPY19L2P2, DPY30, DPYSL2, DRAM2, DRC2, DRC4,
DRC7, DRC9, DRG1, DRG2, DROSHA, DSTYK, DUS2, DUSP12, DUSP5, DUSP6, DYNC1I2, DYNC2I1, DYNC2I2, DYRK1B, DZIP3, E2F4, E2F6, E4F1, ECHDC1, EEF1AKMT2, EEF1B2, EEF1E1, EEF2, EFCAB10, EGR2,
EHD3, EID2, EID2B, EIF2A, EIF2B1, EIF2D, EIF3E, EIF3G, EIF3K, EIF3L, EIF4B, EIPR1, ELOVL5, ELOVL6, ELP4, EMC4, EMG1, EPDR1, EPRS1, ERCC5, ERMP1, ERO1B, ERP44, ESCO1, ESD,
ESF1, ESRRG, ETFDH, ETNK1, EXD3, EXOC4, EXOG, EXOSC1, EXOSC2, EXOSC3, EXOSC8, EXT1, EYA1, EZH2, FAHD1, FAM111B, FAM120AOS, FAM13A, FAM13C, FAM161B, FAM185A, FAM53C, FAM66C, FAM76B, FAM8A1,
FANCF, FARSA, FASTK, FBXO28, FBXO31, FBXO33, FBXO46, FBXW9, FCF1, FDX1, FEM1C, FGD4, FGF9, FGFR1OP2, FIG4, FIGNL1, FIZ1, FKBP10, FKBP15, FKBPL, FLAD1, FLRT3, FNIP1, FNTA, FNTB,
FOS, FOSL2, FOXRED1, FSIP1, FTH1, FTL, FTO, FUCA2, FXN, FYCO1, GABPA, GABPB2, GADD45G, GALK2, GALM, GAR1, GARS1, GAS5, GATAD1, GCC1, GCH1, GDAP1, GEMIN2, GEMIN5, GEMIN6,
GEMIN7, GFER, GFM2, GGA1, GGT5, GINS3, GJC3, GLIDR, GLO1, GMFB, GMNN, GMPPA, GNE, GNPTG, GNRHR2, GOLGA3, GOLGA5, GOLGB1, GOLPH3, GOLT1B, GON4L, GOPC, GOSR1, GOT1, GPALPP1,
GPATCH11, GPATCH2, GPATCH3, GPATCH4, GPC2, GPHRA, GPKOW, GPR85, GRM7, GRN, GTF2A2, GTF2B, GTF2E1, GTF2F1, GTF2F2, GTF2IRD1, GTF3C2, GTF3C5, GTF3C6, GTPBP4, GTPBP8, GTSE1, GUF1, GUSBP1, GXYLT1,
GYS1, H1-2, H1-3, H1-4, H2AC12, H2AC16, H2AC17, H2AC21, H2AC8, H2AJ, H2BC10, H2BC13, H2BC26, H2BC5, H2BC7, H3C1, H3C10, H3C11, H3C7, H4C16, H4C3, H4C4, H4C9, HABP4, HADHA,
HAND1, HARS2, HAUS5, HAUS6, HAUS8, HBS1L, HDDC3, HDX, HELZ, HEMK1, HERC1, HES1, HGF, HIBADH, HIF1AN, HINFP, HINT3, HIRIP3, HJURP, HLA-L, HLTF, HLX, HMG20A, HMGB1, HMGN3,
HMGXB4, HMMR, HNRNPA1L2, HNRNPH3, HNRNPLL, HNRNPR, HNRNPUL1, HOXC10, HOXC5, HOXC9, HOXD8, HSBP1, HSCB, HSD17B12, HSP90AB1, HSPA14, HSPA1A, HSPA2, HSPB1, HTT, HUS1, IBTK, ID1, IDH3B, IER2,
IER3, IER5, IER5L, IFFO1, IFI27L1, IFIT1, IFT140, IFT56, IFT70B, IFT80, IK, IMMT, IMP3, ING3, INHA, INO80C, INO80D, INPP5J, INSYN2B, INTS12, INTS6, INTS9, INTU, IP6K2, IPO4,
IPO8, IPPK, IQCE, IRAK1BP1, IREB2, IRF9, ISLR, IST1, ITGB1BP1, ITPR1, ITPR2, IVD, JADE1, JADE2, JAK2, JMJD1C, JMJD4, JPT1, JPT2, JPX, JTB, JUNB, KANSL3, KARS1, KAT5,
KATNIP, KBTBD4, KBTBD6, KCNH1, KCTD20, KDM4D, KDM5A, KDM5C, KDM8, KGD4, KIAA0408, KIAA0753, KIAA1586, KIF18B, KIF21A, KIF3B, KIF9-AS1, KIFBP, KIFC1, KLF12, KLHL11, KLHL12, KLHL24, KLHL25, KLHL3,
KPNA3, KPNB1, KPTN, KRABD5, KRTCAP2, KYAT1, L3MBTL2, LANCL1, LAPTM4B, LARP4, LARS1, LBH, LDLR, LEMD3, LEO1, LETMD1, LGALS1, LGALS3BP, LGMN, LHX5, LINC02381, LIPA, LIX1, LIX1L, LLPH,
LMAN2, LMBR1L, LMLN, LMO1, LMO4, LMTK2, LONP1, LONP2, LOX, LRCH3, LRRC4C, LRRCC1, LRRFIP2, LRRIQ1, LRRN3, LRRTM4, LRSAM1, LRWD1, LSG1, LSM4, LTN1, LTV1, LUZP6, LYL1, LYN,
LYPLAL1, LYSMD2, LZTFL1, MAB21L1, MAB21L2, MAD1L1, MAFB, MAGOHB, MAML2, MAN2C1, MAP1B, MAP2K6, MAP3K13, MAP3K7, MAPDA, MAPK14, MAST4, MAX, MBNL2, MBOAT7, MC1R, MC4R, MCFD2, MCL1, MDH2,
MDM4, MDP1, MED1, MED10, MED12L, MED18, MED21, MED23, MED27, MED29, MED4, MED6, MEG3, MEGF8, METTL1, METTL14, METTL2A, METTL2B, METTL3, MFAP1, MFGE8, MFN1, MFSD11, MGAT1, MGAT2,
MGAT4C, MIA2, MICU1, MIEF1, MIEF2, MIGA1, MINDY1, MINDY3, MIR125B1, MIR1286, MIR155, MIR2277, MIR320A, MIR330, MIR335, MIX23, MKNK2, MLF1, MLLT11, MMAB, MMACHC, MMS19, MMUT, MON2, MORC3,
MORN4, MPDU1, MPHOSPH8, MPP2, MRE11, MRFAP1L1, MRM2, MRPL12, MRPL16, MRPL18, MRPL19, MRPL2, MRPL20, MRPL27, MRPL28, MRPL3, MRPL30, MRPL34, MRPL35, MRPL39, MRPL4, MRPL40, MRPL44, MRPL45, MRPL46,
MRPL48, MRPL50, MRPL52, MRPL53, MRPL54, MRPL55, MRPL9, MRPS10, MRPS14, MRPS15, MRPS16, MRPS17, MRPS18A, MRPS21, MRPS24, MRPS27, MRPS28, MRPS30, MRPS31, MSH5, MSRB1, MTERF2, MTERF4, MTFR2, MTHFD1,
MTHFD2, MTIF3, MTMR2, MTMR6, MTMR9, MTO1, MTPAP, MTREX, MTRF1L, MTX3, MUTYH, MYH7B, NAA38, NAA60, NAALAD2, NABP2, NAE1, NAF1, NAGPA, NANP, NAPA, NAPEPLD, NARS1, NAT10, NAV1,
NBAS, NBN, NBR1, NBR2, NCAPD2, NCAPH2, NCEH1, NCOA3, NCOA4, NCSTN, NDC80, NDP, NDST2, NDUFA12, NDUFA13, NDUFA6, NDUFA9, NDUFAB1, NDUFAF1, NDUFAF2, NDUFAF4, NDUFB5, NDUFB7, NDUFS4, NDUFS8,
NDUFV1, NEAT1, NECAP1, NEK3, NELFE, NEMF, NF1, NFKBIA, NFU1, NFYC, NGRN, NHLRC2, NHP2, NHSL1, NINJ2, NIP7, NIPBL, NIT1, NME1, NME5, NME7, NMNAT1, NMT1, NOAZFP, NOB1,
NOC3L, NOL12, NOL6, NOL7, NOLC1, NOP10, NOP14, NOP16, NOP2, NOP53, NOP58, NOSIP, NOTCH2NLA, NPLOC4, NR0B2, NR1H2, NR2C1, NRAS, NRBP1, NRP1, NRP2, NSMCE1, NSUN3, NSUN4, NSUN5,
NSUN6, NTHL1, NUAK2, NUBPL, NUCLEOLIN, NUDT13, NUDT16, NUDT17, NUDT21, NUP205, NUP214, NUP35, NUP43, NUP54, NUP58, NUP93, NUSAP1, OAT, OBI1, OCEL1, ODAD4, OGG1, ORC2, ORC3, ORC6,
OS9, OSBP, OSCP1, OSGEP, OTOP3, OTUD6B, OVCA2, OXA1L, P2RX6, P2RX7, PACRGL, PAFAH1B3, PAFAH2, PAK5, PAK6, PALB2, PAN2, PCDH15, PCDHA2, PCDHAC1, PCDHB1, PCDHGC3, PCNA, PDCD11, PDIA2,
PDIA4, PDK2, PDP2, PDRG1, PDSS2, PEMT, PEX12, PEX16, PEX19, PFDN5, PFDN6, PGAP3, PGBD2, PGBD4, PGS1, PHAX, PHGDH, PHKG2, PHLDA1, PHOX2B, PIBF1, PIGC, PIGG, PIGL, PIGM,
PIGO, PIGT, PIGY, PIH1D2, PIK3IP1, PIK3R3, PILRB, PIP5K1A, PITRM1, PKIB, PLCXD3, PLEKHH2, PLEKHM3, PLRG1, PLXNA2, PML, PMS2, PNISR, PNP, PNPLA6, PNPLA8, PNPO, PNRC1, POFUT3, POLD2,
POLD3, POLE, POLE3, POLH, POLL, POLR1A, POLR1HASP, POLR2H, POLR2I, POLR2J3, POLR2J4, POLR3G, POP4, POP5, POP7, POR, POT1, POU2F1, PPAN, PPARGC1A, PPCDC, PPHLN1, PPIG, PPIH, PPIL1,
PPM1K, PPOX, PPP1R10, PPP1R15A, PPP2R2B, PPP3CB, PPP6C, PPWD1, PRDM10, PRDM2, PRDM8, PRIM1, PRKAB2, PRKAG3, PRKCSH, PRKCZ, PRMT7, PROX1, PRPF18, PRPF3, PRPF38A, PRPF38B, PRPF40A, PRR13, PRRC2C,
PSAP, PSMA2, PSMA3, PSMB1, PSMB2, PSMB3, PSMB4, PSMB5, PSMB6, PSMB7, PSMC1, PSMC2, PSMC4, PSMC6, PSMD4, PSMD9, PSME3IP1, PSPC1, PSPH, PTCD1, PTK2B, PTMA, PTPA, PTPN9, PTPRG,
PTRH2, PUS1, PUS7L, PXMP4, PYCR2, PYGO2, PYM1, QPRT, QRSL1, QTRT1, RAB14, RAB18, RAB21, RAB29, RAB2B, RAB3A, RAB3C, RAB3GAP2, RAB5C, RAB7A, RABGGTA, RABIF, RACK1, RAD1, RAD51B,
RAD52, RAD54L, RAD9B, RAF1, RALGAPA1, RAMAC, RANBP1, RANBP10, RANBP6, RAP1B, RBL2, RBM14, RBM18, RBM19, RBM22, RBM25, RBM28, RBM33, RBM43, RBM45, RBMS2, RBMS3, RBPJ, RBSN, RCL1,
RDH11, RDH14, RECQL5, RFC3, RFC5, RFT1, RFX3, RFXANK, RGL2, RGS4, RGS5, RGS9, RHOB, RHOC, RINT1, RIT2, RMDN1, RMRP, RNASEH1, RND1, RNF111, RNF115, RNF121, RNF150, RNF181,
RNF2, RNF216, RNF216P1, RNF25, RNF31, RNF4, RNF41, RNF44, RNF8, RNFT2, RNPC3, RPA2, RPAP1, RPF1, RPH3A, RPL10A, RPL15, RPL17, RPL22L1, RPL24, RPL26, RPL26L1, RPL3, RPL30, RPL31,
RPL32, RPL36A, RPL37, RPL37A, RPL38, RPL7A, RPL7L1, RPLP1, RPN1, RPP21, RPP30, RPS15, RPS15A, RPS16, RPS19, RPS19BP1, RPS2, RPS24, RPS25, RPS26, RPS27A, RPS28, RPS29, RPS3A, RPS6,
RPS6KB2, RPS7, RPS8, RPS9, RPTOR, RRN3, RRP12, RSBN1, RSF1, RSL1D1, RSPH14, RSRC2, RTCA, RTTN, RUFY3, RUFY4, RUNX1, RUVBL1, RUVBL2, RWDD2B, RXRB, S100B, SACK1D, SAMD14, SAMHD1,
SAMM50, SAP18, SAP30L, SAR1B, SARNP, SART3, SAXO6, SBDS, SBDSP1, SCAF1, SCAMP1, SCAMP3, SCAND1, SCAND2P, SCARNA2, SCD, SCFD2, SCG2, SCN2A, SCN2B, SCN3A, SCO1, SCOC, SCP2, SDAD1,
SDC1, SDHD, SDR39U1, SEC22B, SEC61G, SELENOK, SELENOW, SEMA6A, SENP7, SEPHS2, SEPTIN7P2, SERTAD1, SERTAD4, SETD4, SETDB1, SF3A2, SF3A3, SF3B4, SGF29, SGK1, SHCBP1, SHISA4, SIKE1, SIRAL1, SIRT4,
SIRT6, SIVA1, SKP2, SLC12A2-DT, SLC12A3, SLC16A14, SLC22A17, SLC25A3, SLC25A36, SLC25A38, SLC25A44, SLC26A7, SLC2A3, SLC30A5, SLC30A6, SLC35A3, SLC35B4, SLC36A1, SLC38A6, SLC38A7, SLC38A9, SLC39A1, SLC39A6, SLC5A6, SLC6A15,
SLC7A11, SLC7A5P2, SLU7, SMAD6, SMCR8, SMG5, SMIM26, SMYD5, SNAP25, SNAPC5, SNHG1, SNHG10, SNHG11, SNHG12, SNHG5, SNHG7, SNHG8, SNIP1, SNORA13, SNORA17A, SNORA32, SNORD101, SNORD32A, SNRNP27, SNRNP35,
SNRNP70, SNRPA, SNRPB, SNRPB2, SNRPD1, SNRPD3, SNRPE, SNRPF, SNRPG, SNU13, SNX11, SNX15, SNX17, SON, SOX2, SOX4, SPA17, SPEG, SPHK2, SPICE1, SPNS1, SPOCK2, SPOP, SPRYD4, SPTY2D1,
SREK1IP1, SRGAP3, SRP14, SRP72, SRRD, SRRM2, SRSF3, SRSF5, SSR1, SSR2, ST6GALNAC5, ST8SIA4, STAMBP, STARD4, STC1, STK16, STOX2, STRADA, STRAP, STRIP1, STX16, STX17, SUMF2, SUMO2, SUOX,
SUPT16H, SUPT4H1, SUPT5H, SURF6, SV2A, SYNGR4, SYS1, SYT1, TACO1, TADA1, TAF11, TAF1A, TAF1C, TAF1D, TAFA2, TARS1, TAS2R20, TASP1, TAX1BP1, TBC1D13, TBC1D15, TBC1D19, TBC1D23, TBCC, TBL2,
TBP, TBR1, TBX2, TBX3, TCF7L2, TCHP, TCP1, TCP11L2, TCTA, TDP1, TEF, TESC, TFRC, TGDS, THAP1, THAP4, THAP5, THAP6, THAP9, THEM4, THOC5, THSD1P1, THUMPD1, THYN1, TIA1,
TIAL1, TIMM17A, TIMM44, TIMM9, TIPIN, TLR10, TLX1, TM9SF4, TMBIM6, TMCC2, TMED1, TMED4, TMED7, TMEM101, TMEM102, TMEM109, TMEM115, TMEM116, TMEM126A, TMEM126B, TMEM135, TMEM161A, TMEM167A, TMEM167B, TMEM169,
TMEM18, TMEM184C, TMEM186, TMEM198, TMEM208, TMEM209, TMEM69, TMEM94, TMOD1, TMX1, TNIK, TNKS2, TNRC6B, TOMM20, TOMM22, TOMM34, TOMM5, TOPORS, TP53, TP53BP1, TP53TG1, TPD52L2, TPX2, TRA2B, TRAFD1,
TRAPPC8, TRIM11, TRIM26, TRIM27, TRIM4, TRIM41, TRIM45, TRIM59, TRIOBP, TRIP4, TRMT10C, TRMT112, TRMT13, TRMT2A, TRMT61B, TRNT1, TRUB1, TSC1, TSEN54, TSFM, TSHZ1, TSLIG3B, TSNAX, TSPAN31, TTC1,
TTC14, TTC27, TTC31, TTC32, TTC4, TTC9C, TTF1, TTLL1, TUBE1, TUBGCP5, TUBGCP6, TUFM, TULP3, TUT1, TUT7, TYK2, TYW1B, TYW2, TYW3, UBA5, UBA6-DT, UBAP1, UBB, UBE2B, UBE2E1,
UBFD1, UBL5, UBL7, UBOX5, UCHL1, UCK1, UHRF2, ULBP2, ULBP3, UNC5C, UNK, UQCC1, UQCRC2, UQCRH, USE1, USP3, USP30, USP39, USPL1, UTP15, VAMP4, VCAN, VCP, VEZT, VIPAS39,
VKORC1, VPS16, VPS25, VPS26C, VPS35, VPS39, VPS41, VPS50, VPS52, VPS72, VTRNA1-1, VTRNA1-2, VTRNA1-3, VWA5A, WARS1, WASL, WBP2NL, WDFY1, WDR11, WDR31, WDR4, WDR45B, WDR47, WDR48, WDR53,
WDR81, WDR87, WDR90, WIPF2, WRAP53, WSCD2, XAB2, XPNPEP3, XRRA1, XTBD1, YIF1A, YIPF3, YIPF4, YJU2, YKT6, YME1L1, YOD1, YTHDF2, ZBED11, ZBTB26, ZBTB3, ZBTB43, ZBTB49, ZBTB6, ZC3H11A,
ZC3H15, ZC3H7B, ZC3HC1, ZCCHC3, ZCCHC8, ZDHHC4, ZFP1, ZFYVE26, ZFYVE27, ZIC4, ZKSCAN1, ZKSCAN4, ZKSCAN8, ZKSCAN8P1, ZMAT2, ZMPSTE24, ZMYM5, ZMYND8, ZNF107, ZNF133, ZNF138, ZNF140, ZNF143, ZNF148, ZNF155,
ZNF169, ZNF17, ZNF175, ZNF184, ZNF197, ZNF205, ZNF211, ZNF219, ZNF223, ZNF224, ZNF229, ZNF230, ZNF233, ZNF234, ZNF24, ZNF248, ZNF256, ZNF264, ZNF267, ZNF268, ZNF271P, ZNF274, ZNF277, ZNF280D, ZNF283,
ZNF284, ZNF285, ZNF286A, ZNF292, ZNF3, ZNF30, ZNF304, ZNF317, ZNF335, ZNF343, ZNF350, ZNF354B, ZNF37BP, ZNF414, ZNF419, ZNF426, ZNF429, ZNF431, ZNF440, ZNF441, ZNF454, ZNF461, ZNF462, ZNF471, ZNF483,
ZNF484, ZNF490, ZNF491, ZNF493, ZNF497, ZNF500, ZNF501, ZNF502, ZNF512B, ZNF526, ZNF528, ZNF530, ZNF540, ZNF548, ZNF549, ZNF555, ZNF562, ZNF563, ZNF568, ZNF572, ZNF573, ZNF577, ZNF578, ZNF585B, ZNF586,
ZNF599, ZNF622, ZNF625, ZNF626, ZNF627, ZNF629, ZNF649, ZNF670, ZNF671, ZNF678, ZNF680, ZNF684, ZNF689, ZNF700, ZNF707, ZNF708, ZNF709, ZNF737, ZNF738, ZNF747, ZNF75A, ZNF766, ZNF767P, ZNF770, ZNF772,
ZNF773, ZNF774, ZNF775, ZNF776, ZNF780A, ZNF780B, ZNF785, ZNF790, ZNF804A, ZNF814, ZNF846, ZNF85, ZNF862, ZNF879, ZNF880, ZNF90, ZNF91, ZNF92, ZNHIT3, ZNHIT6, ZSCAN20, ZSCAN21, ZSCAN22, ZSCAN23, ZSCAN32,
ZWILCH, ZWINT, ZZZ3
